# mitochondrial membrane organization

Organism: Danio rerio
Source: Gene Ontology annotations
Aspect: biological process
Evidence codes: IEA electronic annotation; IMP mutant phenotype; ISS sequence or structural similarity

A process that is carried out at the cellular level which results in the assembly, arrangement of constituent parts, or disassembly of a mitochondrial membrane, either of the lipid bilayer surrounding a mitochondrion.

Genes annotated directly (3):
- slc25a42 (solute carrier family 25 member 42): acts upstream of or within, IMP PMID:26541337
- stard7 (StAR related lipid transfer domain containing 7): involved in, IEA
- timm50 (translocase of inner mitochondrial membrane 50 homolog (S. cerevisiae)): involved in, ISS

Further genes annotated to more specific terms (24):
agk, apooa, bcs1l, chchd6a, chchd6b, cibar1, cox18, dnajc11b, letm1, micos13, mtx3, nme3, opa1, oxa1l, romo1, si:dkey-82o10.4, tafazzin, timm10, timm13, timm22, timm23a, timm9, tmem11, uqcc3

Identifier: GO:0007006
Synonyms: mitochondrial membrane organisation
Parent terms: is a mitochondrion organization; is a membrane organization
Child terms with annotated genes: inner mitochondrial membrane organization (22); outer mitochondrial membrane organization (2); protein insertion into mitochondrial membrane (5)
